# HIP DYSPLASIA, BEUKES TYPE

Organism: Homo sapiens
Source: DisGeNET, all sources
Class: Disease or Syndrome

Score 0.3 or more (1):
UFSP2

Score 0.1 to 0.3 (1):
- FLCN (folliculin)

Score below 0.1, mostly text-mined (8):
BHD CXCR3 KRT7 TSC1 TSC2 UFM1 FNIP2 SSH2

UMLS: C1840572
